Organism: Mus musculus
Source: TFLink, small- and large-scale evidence (part 1 of 2)

Targets (6042):
Rogdi, Mapk7, Fgd1, Rhobtb1, Tmem209, Slc25a13, Etv6, Ankfy1, Rsad1, Sesn1, Bccip, Gins4, Nudt4, Setd2, Pnkp, Tshr, Larp1, Arf4, Cyrib, Casp9, Psma7, Pias4, Il4i1, Srrm4, 9530068E07Rik,
Stk11ip, Fam184a, Atp2b2, Pbld2, Peg12, Rxrg, Ddrgk1, Dhrs11, Ap4m1, Slc46a3, Me1, Svop, Erlec1, Prdm6, Pfdn2, Wnt5a, Limk1, Gm20449, Aen, Med4, Zfp414, Elavl1, Rassf4, Prkacb, Rabgap1l,
Dnajc7, Stx2, Psma6, Bbs1, Atxn7l1, Zfp93, Nubpl, Slc37a2, Cacnb2, Adgrv1, Hcn1, Triap1, Lbr, Npy, Mcm8, Zfp641, Casr, Sp9, Crem, Slx9, Enkur, Fas, Supt20, Osgin2, Trim56,
Atp5f1c, Aph1c, B4galnt1, Psmd11, Mrps12, Trappc1, Scmh1, Sphk2, Retreg2, Tk1, Celf3, Nr1d2, Smarcd3, Abcb4, Fscn2, Arhgef39, Cysrt1, Zfp709, Atp8b5, Polr3a, Acsf2, Ccdc137, Cox5b-ps, Sfswap, Vps11,
Acad10, Map3k12, Ccn2, Adamtsl1, Inpp5e, Trappc13, Nol12, Ubl7, Zfp597, Proc, Mrpl45, Vamp4, Rarg, Sypl2, Acox3, Numa1, Stx16, Dusp22, Vamp2, Tle3, Ric8b, Slc39a6, Kat2a, Dcaf10, Dnajc5,
Maco1, Scrn3, Spopl, Carhsp1, Zfp383, Lsm10, Nsmce1, Myo1c, Ddx20, Dmrta1, Mpped2, Haus5, Ptges2, Arhgef10, Atox1, Pcbp4, Hps4, Gdpd2, Cnot9, Hykk, Ltbp1, Dapk2, Dpf1, Oxsm, Anln,
Prrt3, P2rx3, Cab39l, Sdc1, Rbm15b, Map4k4, Cdh7, Mecr, Rad9b, Myh10, Rprd1a, Zfp365, Gja5, Gdi2, Dtymk, Dach2, Phactr1, Serp2, Ugt8a, Ptgs2, Commd3, Nr4a2, Zfp583, Hdgfl3, Trp53rkb,
Mga, Cntnap1, Eif4a3, Hes6, Nsun2, Pdzd11, Slc27a3, Espl1, Nebl, Synj2, Ccdc71, Nmb, Jade2, Lrr1, Cntn1, Eif3b, Cenpn, Odad1, Pdxp, Tgfbrap1, Nfe2l1, Gstm7, Plekha5, Kctd15, Ankk1,
Erich5, Prkag1, Nphp4, Timm44, Tbc1d7, Phf21a, Gdpgp1, Sptbn1, Pls3, Cenpx, Zbtb4, Ift27, Adnp2, Fam20c, Sh2d3c, Mgat1, Rnf40, Itpr1, Ap1s1, Atosb, Nell2, Zcchc18, Lsm8, Slc38a8, Gadd45g,
Golga5, Dok6, Setbp1, Anapc4, Tchp, Plau, Prdx1, Cyb5r1, Asb1, Rad21, Anp32e, Ugp2, Ggt7, Top3b, Saraf, Aff1, Tsfm, Tle6, Mydgf, Ears2, Pcdhac1, Usp45, Slc44a1, Ankrd39, Patj,
Pigw, Vps29, Ung, Epm2aip1, Ptch1, Ect2, Ret, Smu1, Vrk2, C1qtnf2, Mgme1, Ercc1, Bhlhe40, Nckap1, Arhgap20, Otub2, Mrpl14, Cops9, Frmd4b, Pfdn5, Whrn, Pyroxd2, Zfp959, Cfap36, Fam78a,
Bop1, Cnbd2, Btg3, Tirap, Mvk, Etfdh, Rps27a, Spire2, Cdr2, Psat1, Rab5c, Clpb, Parp3, Sqle, Tmem106b, Armc2, Tigd5, Guk1, Bckdk, Rhoa, Pop5, Zfp82, Csnk1a1, Anapc5, Clic5,
Mast1, Ankra2, Ccser2, Depdc1a, Trappc4, Abl2, Pld6, Cttnbp2nl, Sepsecs, Parpbp, Cfap210, Slc18b1, Atp7a, Hmgn5, Ywhae, Phf5a, Trak2, Atp11c, Dnajb14, Mief1, Col9a3, Cklf, Clstn3, Crcp, Ndrg1,
Rab10, Myo7a, Ndufb6, Mettl21a, Kcnd3, Atl2, Eif2ak3, Hsd17b10, Gng11, Rb1, Abhd5, Sec24a, Ydjc, Pnpla3, Epop, Map2k7, Rreb1, Lrrc58, Nisch, Macrod2, Arf6, Ccar2, Ociad2, Dctd, Ndufb5,
Iqck, Snf8, Taf1a, Lars2, Crkl, Actr6, Nat8f1, Oplah, Fdft1, Pdcd4, Yif1a, Dusp1, Prdm10, Cep83, Slc35e3, Gpi1, Usp31, Plppr1, Polq, Tfe3, Syk, Tbx20, Daam2, Inhbb, Tbl2,
Rcn3, Sel1l, Lias, Mid2, Ankrd10, Agk, Taf10, Foxc1, Zfand1, St7l, Engase, Cmc4, Gprin1, Prpsap2, Tjp2, Ccbe1, Psd4, Lrfn5, Tinf2, Hmgxb3, Polr2m, Tube1, Srsf4, Pnrc1, Sgip1,
Dipk2a, Pbdc1, Unc5c, Cdk13, Fbxw11, Tmbim4, L3mbtl1, Osbp2, Rpl27, Mad1l1, Pde4dip, Zcchc3, Igfbp7, Pitrm1, Rab11fip1, Nbeal2, Tsku, Sema3g, Zbtb33, Yy1, Azi2, Cbll1, Med30, Tnpo1, Tubd1,
Crmp1, Bbs5, Sult2b1, Tmem14a, Stom, Usp22, Zfp697, Auts2, Wfs1, Alkbh8, Gatb, Clasp1, Wdfy1, Arf2, Mccc2, Mpv17, Smpd4, Glud1, Man2c1, Micos13, Cenpk, Kcna6, Gm20390, Dhodh, Mterf2,
Tgfbr1, Cox10, Lrpprc, Rnf214, Pacs1, Crlf2, Ankrd24, Rasl10b, Tatdn1, Slc25a26, Atad3a, Ncoa1, Rad51ap2, Scara3, Mapk6, Scai, Slc35c1, Cnpy3, Lurap1, Bivm, Cox7a2, Cnst, Timm17a, Ubn2, Tab3,
Coa7, Lrp11, Ikbkg, Galnt17, Sec23b, Gatd3a, Traf5, Rwdd1, Nsun7, Rnf227, Iqgap3, Cplane1, Wnt11, Asphd2, Scgb1c1, Evc2, Slc38a3, Nfu1, Mrpl21, Ybx1, Scnn1g, Fry, Ptger1, 4930558K02Rik, Psph,
Atp5f1e, Vsir, Gria2, Zswim8, Cenpt, Gsk3b, Itm2b, Shld2, Asb15, Ccnl1, Dpysl3, Pclo, Prim2, Marcks, Als2, Mtnap1, Ptpn21, Ppp1r42, Slc24a4, Osbpl7, Dlg3, Sec16b, Mlec, Ovca2, Manba,
Tmem267, Ecsit, Fth1, Zfp263, Cyren, Vwa3b, Tle4, Ank1, Cyp20a1, Tbc1d31, Plekha7, Fgd5, Tmem185b, Osbp, Pura, Adamts12, Vrk3, Rmnd5a, Bet1l, Ift52, Gtf3c2, Gss, Arhgap23, Dap3, Parp4,
Diaph1, Ggact, Ccnf, Dnaaf19, Cdkl5, Tdg, Tmem256, Rrn3, Ndufaf7, Yjefn3, Rev3l, Lsr, Zbtb35, Gpr75, Mettl1, Mfsd2b, Egf, Aig1, Rsl1d1, Gcc2, Mboat7, Ube2z, Ruvbl1, Btbd2, Rpl21,
Rab39a, Zup1, Gnl3l, Miga1, Cdc25c, Mrps26, S100a13, Ppfia1, Arhgef11, Mrpl18, Foxn2, Psmc5, Rhobtb3, Plekhg5, Tpgs2, Deptor, Ankrd29, Rab4b, Tctn3, Eefsec, Mcm7, Plekhf2, Rps2, Cend1, Fancd2os,
Rptor, Zfp119a, Det1, Cacna2d4, Abcc5, Ints6l, Ip6k2, Vmp1, Gprin3, Cacfd1, Hif3a, Irf2, Dpysl4, Gm5148, Nfkbie, Pik3ap1, B3galt6, Faah, Fgfr1, Tbl1xr1, Bbs7, Retsat, Cep63, C1d, Cd276,
Slc35f1, Paxip1, Ap2a1, Rmi2, Gab3, Gng7, Tma7, Gtf3c3, Rnf14, Jarid2, Atp1b3, Wsb1, Cdk5rap3, Grsf1, Fsip1, Pin4, Sdha, Pex11g, Lrfn4, Scrt1, Zfp280c, Grwd1, Nme1, Clcn3, Cep20,
Ets1, Mpc1, Gdap2, Otud7b, Nlgn1, Pusl1, Pla2g15, Wdr70, Galnt10, Vcan, Pigl, Banf1, Ppfia2, Zfp422, Sdf2, Coro1a, Cog4, Rapgef2, Prkcb, Sbno2, Zfp882, Tsc2, Fam229b, Plk5, Knop1,
Cspp1, Ppil3, Smg7, Abcg2, Klhl18, Selenow, Lypla1, Lhpp, Dpy19l1, Fam168b, Zim1, Pdik1l, Adamts3, Dpp3, Rrm2, Psme2, Pbld1, Vasp, Mitd1, Gabrb1, Dtnb, Spred1, Morn1, Cdc42, Fam89b,
Nrxn2, Stxbp3, Rybp, Hivep1, Pomgnt1, Uba5, Tmod3, B230217C12Rik, Mrpl51, Commd6, Acbd7, Spag4, Zfp606, Cpsf3, Ascl5, Rai1, Trub2, Rnf4, Akap13, Nsrp1, Fcor, Secisbp2, Pfkfb4, Rpusd1, B9d2,
Eif1b, Mars1, Pak4, Dedd, Tfip11, Mrgprf, Rbm15, Tns1, Gstcd, Drosha, Axl, Tef, Clp1, Rbm45, Htra2, Ttk, Pard3b, Psen2, Lzic, Efcab7, Mrpl35, Nhlrc1, Ctsa, Snx7, Ecscr,
Rgs6, Plekhh3, Ogg1, Atf7, Rida, Ptpn14, Kcnt1, Wwox, Nagk, Mib2, Yif1b, Dus4l, Iqcb1, Gmcl1, Pdlim2, Map3k14, Cox20, Zeb1, Ergic1, Rmdn1, Gli2, Atp9a, Ube2c, Sft2d2, Mbtps1,
Rilp, Fabp7, Dele1, Pcsk7, Poc1a, Pierce2, Nsf, Pgk1, Ghdc, Otud6b, Nup42, Raph1, Prkcz, Sergef, Mcm6, Ccn4, Tmem79, Hnrnpu, Copg1, Atg16l2, Bms1, Cdh8, Nudcd2, Utp15, Wdr59,
Aurkaip1, Bcap29, Gstt3, Lig4, Brix1, Cdk9, Pals2, Fbxo10, Palld, Fgf13, Mpdu1, Lcorl, Zscan2, Kri1, Rpa1, Orc4, Cadm4, Prmt5, Grin1, Zfp62, Mcl1, Tec, Pnpt1, Kctd9, Tcof1,
Bud23, Cenpe, Limch1, Dnaja1, Ptprg, Zdhhc3, Ing2, Cetn2, Zdhhc4, Tgs1, Surf6, Tamm41, Atp6ap1, Pex10, Pak1ip1, Lin7b, Gosr2, Papola, Ndufaf4, Ctnnd1, Ptov1, Sfrp1, Gtpbp3, D130043K22Rik, Abhd17b,
Prrg4, Rabggtb, Mbtd1, Phldb1, Adipor1, Sar1b, Htr3a, Rbak, Mta2, Prr5l, Slc47a1, Tvp23b, 1810024B03Rik, Actr3, Irs2, Shc1, Smyd4, Zfp672, Golm2, Dus2, Hsd17b7, Nsfl1c, Cutc, Arap2, Adgrl2,
Nmnat1, Spsb2, Mkks, Cul2, Ddit3, Tyms, Polr2c, Gbf1, Urb1, Dcc, Dazap1, Chd8, Atp5me, Dcbld2, Faf2, Epha7, Sra1, Nrarp, Ppm1d, Ift140, Rheb, Slc13a3, Rps15a, Wdr54, Olig2,
Fbxl17, Dhx37, Tmc7, Cep97, Picalm, Zscan22, Pick1, Nans, Kif20b, Mocs2, Ggta1, Luzp2, Snapc3, Nadk, Pkm, Ano6, Dio2, Crnkl1, U2af1, Wdr55, Pld1, Slx1b, Shisa5, Taf7, Surf1,
Get3, Mapk15, Nedd1, Mrpl13, Smg5, Zdhhc6, Nfya, Timmdc1, Frmpd1, Ctc1, Capza1, Ddx25, Rassf1, Wdr74, Trmt9b, Usp30, Csf1, Exoc3, Bmf, Srpra, Ecd, Cyp2j6, Cnep1r1, 2610008E11Rik, Mob4,
Pikfyve, Necap2, Trnt1, Pxdc1, Eif4ebp2, Porcn, Commd7, Jmjd8, Tenm4, Ranbp2, Mapk1, Gm10961, Eri3, Ipo4, Nxpe3, Ptma, Pemt, Rfc4, Bmp2k, Elovl1, Nedd4, Sae1, Slx4, Msl1, Slc68a1,
Pomk, Iqsec1, Med19, Jtb, Kcnq3, Noc4l, Daglb, Unc13c, Katnal1, Angptl2, Vldlr, Hsd17b4, Msh2, Ccl25, Xrcc3, Lrrc51, Ndufa1, Mtmr11, Ppih, Ythdf3, Rnf10, Cfap97d1, Eif4b, Usp2, Snip1,
Kif18a, Cacna1c, Mri1, Adam17, Hspa8, Birc3, Mtcl3, Pnrc2, Rgs9, Tbcc, Cdc25a, Zbed6, Zfp277, Traip, Raf1, Pcsk1n, Nop53, Gda, Rassf2, 1500011B03Rik, Idnk, Kcnk12, Dusp12, Klc4, Plagl1,
Cntn2, Asb7, Myl4, Tnnt1, Ndufb8, Gabra4, Thap1, Fkbp3, Dnttip1, Wiz, Fancl, Trmt13, Gmppb, Rsu1, Zfp36l2, Pear1, Chdh, Rhbdd1, Syp, Map3k7, Man2b1, Cdc6, Scg3, Snx5, Trit1,
Tbrg1, Klhdc8b, Baz2b, Cfap61, Atxn1, Pde7a, Lig3, Coa8, Leo1, Zfp169, Gtf2h1, Ttc9c, Airim, Gm9945, Abca8b, Hsf2, Limk2, Prkab1, Bphl, Mmp11, Acot11, Ripk2, Ifitm2, Hmg20b, Steap1,
Dph7, Ndufv3, Zfp820, Ubqln4, Zfp473, Kdm4d, Cpsf7, Lsm4, Polr2g, Gtf2f2, Zfp420, Skp1, Sptan1, Sec61a2, Map2k3, Thbs3, Zfp994, Cstf2, Arpp19, Glmn, Atp1a2, Cfap119, Rorb, Elovl5, Wdr81,
Olfml2a, Rnf170, Ticam1, Plcxd3, Hbs1l, Kctd10, Cwc27, Cotl1, Pofut1, Tbc1d8, Extl2, Lrriq1, Elac1, Clip3, Pex12, Lrmda, Igsf9, Naa15, Dhrs7, Rnf13, Hmcn2, Pum3, Hmgb3, Haus1, 5730522E02Rik,
Tmem170b, N4bp2l2, Cbfa2t2, Nup35, Zfp619, Chst12, Pcdh7, Ralgps2, Parg, Ndufa3, Kpna2, Nubp1, Aar2, Dzip3, Mllt11, Atp2b1, Tubgcp4, Pax6, Cybc1, Rhog, Pard6a, Ncaph, Mrpl58, Rtf1, Il6ra,
Htatsf1, Proser1, Kcnip2, Mast4, Nrde2, Rac3, Cd2bp2, Rexo5, Ammecr1, Naa10, Prdm1, Fkbp15, Saal1, Abhd17a, Trib1, Ciao2b, Mrps18a, Olfm3, Asb10, Atp6v1b2, Knstrn, Prkra, Gm5113, Rwdd2a, Spata17,
Ubap1, Ptcd1, Sbno1, Aatk, Tmem109, Qki, Itgb1bp1, Lmtk3, Rpl13, Myorg, Dgki, Bloc1s3, Zwint, Ptpn4, Mchr1, Chsy3, Smad6, Zfp68, AA474408, Aadat, Uba1, Col19a1, Rpf1, Xpnpep1, Zfp664,
Mrpl52, Ehd3, Rbbp5, Rpl26, Slc27a6, Dclk1, Gpsm1, Poln, Vipr2, Pawr, Scly, Jph4, Ppp1r16a, Zbtb5, Phf14, Pigo, Aspdh, Galt, Nlgn2, Ccin, Sipa1l3, Snx18, Ngdn, Ppp4r1, Wdr43,
Rpl6, Trnau1ap, Eif3k, Tent4a, Zfp995, Sfr1, Zfyve19, Cspg4, Ctdsp1, Slc27a2, Amdhd2, Gls, Eed, Tmx4, Ero1a, Cdc42se2, Trappc14, Hikeshi, Syn1, Gle1, Usp18, Batf2, Drc4, Lnpk, Med9,
Hdac7, Inpp5f, Snrpa1, Abhd12, Tmem147, Lsg1, Ndufa9, Gm28036, Mastl, Mctp1, Aspscr1, Pitx3, Usb1, Wnt2, Ell2, Tmem128, Fars2, Pex16, Iah1, Zfp790, Sdhaf3, 4930519P11Rik, Atl3, Twsg1, Rdh10,
Tmem68, Rrm2b, Dusp11, Hexd, Iftap, Glt28d2, Zic4, Rbmx2, Nol6, Tarbp2, Nipal1, Gnaz, Zfp248, Spdye4b, Pdcd6, Cdc42ep3, Ndufb7, Dst, Amer3, Trmt10c, Uqcc1, Sox4, Nek4, Bace1, Pole,
Dlx4, Tpk1, Tlcd5, Prkcsh, Pdcd2l, Muc1, Zfp932, Bcr, Fnip1, Alkbh5, Gng5, Sp1, Ktn1, Pdcd10, Zscan26, Mtap, Abraxas2, Zfp708, Slc72a1, Dixdc1, Jmjd7, Pgghg, Cttn, Chd7, Pou2f2,
Klhdc10, Immp1l, Ccdc83, Srebf1, Prr14l, Ttc4, Zfp9, Hexim2, Ppp4r2, Pisd, Papss1, Kif26a, Trim23, Ttc39d, Sgsm1, Isoc1, Zbtb44, Gspt1, Sike1, Git1, Vangl1, Aste1, Fam20b, Lnpep, Atf1,
Idh1, Sema3c, Cfap46, Gpr19, Stoml1, Srsf10, Nudt21, Itprid2, Zfp467, Yipf1, Uevld, Dpy19l4, Prpf39, Znhit6, Tmem222, Faap100, Rap2c, Rpusd3, Zfp111, Snrnp40, Ppp1r13b, Mipol1, Rgs7, Meis2, Ecrg4,
Mgll, Kntc1, Fpgs, Rab4a, H2ac18, Prrg1, Mzt1, Alox5, Dzank1, Zpr1, Rab3il1, Gxylt1, Eif4g2, Lims1, Bend5, Sh2d6, Zfp566, Las1l, Mettl25, Boll, Acox2, Galr3, Glod4, Alkbh1, Esyt1,
Rnf32, Syn2, Ncam2, Zfp280b, Ap2a2, Cenpm, P4hb, Dnaja4, D930048N14Rik, Fbrsl1, Def8, Arl2bp, Eya1, Kyat1, Pgpep1l, Cep152, Nop58, Dynlt1, Zfp143, Ankrd35, Cfap74, Dtx2, Dcps, Ano10, Gpcpd1,
Ulk4, Fam167a, Csgalnact2, Cd2ap, Pitx2, Cebpz, Ccdc146, Rprd2, Usp53, Phldb2, Itga4, Lypd6b, Scp2, Sclt1, Aifm3, Lrrfip2, Ap4e1, Pde4d, F3, Tmem132d, Rtraf, Tmem221, Jakmip3, Pfn4, Kdm5b,
Psmd1, Vwa8, Adgrb3, Fbxo34, Fbxw17, 2310022A10Rik, Slc43a2, Polr1g, Fanci, Srd5a1, Mtif2, Mylip, Sbds, Ptprr, Rnf208, Lrrk1, Tmc6, H2aj, Trip13, Pphln1, Taf1c, Soat1, Aimp2, Bcas2, Sypl1,
Abhd4, Cenpf, Pnpla2, Pspc1, Dlst, Kif15, Mtcp1, Lrig2, Nup214, Stn1, Scube1, Cct7, Nudcd3, Ppp1r9a, Slc9a5, Ddx27, Tmed3, Rsph14, Ercc4, Ghr, Klhdc4, Dera, Jpt1, Xpo4, Rsbn1l,
Tnfaip8l1, Gatc, Prep, Myrf, Gfpt2, Ncapd2, Susd6, Sox9, Gm28557, P3h1, Tbr1, Akr1b10, Zcchc2, U2af1l4, Gm27029, Brd9, Cdk14, Atg101, Uaca, Adamts14, Ints10, Dcaf13, Tm7sf2, Cops4, Spr,
Zbtb40, Adgb, Eif2s3x, Rps19, Pigt, Wipf1, Fzd3, Cops6, Shroom2, Urb2, Tmem67, Me3, Tm9sf2, Rer1, Fgf5, Pdss2, Rbsn, Jmjd1c, B4galt3, Zfp974, Zfp46, Acp7, Echdc1, Fbxl19, Dcbld1,
Arhgef17, Asap2, Zfp668, Mycbp, Vegfc, Spink2, Fut8, Adam15, Ptpn3, Eif4g3, Slc39a3, Plscr3, Kctd7, Smarcd2, Yap1, Zfp60, Atpsckmt, Cox16, Foxf2, Dnase1l1, Rfc2, Pde4a, Nkd1, Vti1a, Pdgfra,
Cebpd, Mtfmt, Rnf44, Mterf3, Pex5l, Stub1, Caap1, Tfg, Ifitm7, Rps6, Rusf1, Zfp110, Efna1, Abhd6, Gng10, Rnf128, Srl, Ubqln2, Stk10, Zfp563, Stard4, Prkrip1, Sirt7, Gmnn, Ifngr1,
Gm28778, Dhdds, F8, Sap30l, Gba2, Ifih1, Afmid, Fbxo38, Arl6, St3gal4, Mbd5, Zscan12, Tesk2, Repin1, Hypk, Masp1, Prpf31, Pdpr, Wsb2, Nprl3, Fam234a, Ddx55, Ubr1, Atp11a, Psen1,
Bcl2l1, Cops5, Casd1, Zfp839, Rnaseh2a, Kptn, Rnf113a1, Plp2, Tubgcp5, Rad54l, Cdca7, Wdr83os, Ctnnbl1, Zranb2, Amdhd1, Fbxw8, Ece2, Cmc2, Phf6, Arhgef26, Ddx18, Lancl2, Mettl4, Rpsa, Atp7b,
Pes1, Btaf1, Insr, Ube2e1, Uqcc6, Lrrc8b, Mrps16, Immp2l, Tmem258, Klhdc3, Col23a1, Pik3ip1, Ercc3, Rps20, Arl15, Mia2, Itga8, Cdkal1, Emp1, Cit, Pomp, Gpatch2l, Tsc22d4, Pcgf2, Orai2,
Eci2, Dnah11, Scaf4, Plaat3, Pidd1, Ube3b, Trp53inp1, Ndufab1, Slc2a3, Kcnh8, Qng1, Vkorc1l1, Cct5, Rgs16, Recql4, Zfp35, Ndufs5, Cpne9, Adm, Tbc1d1, Zfp551, Srfbp1, Phyhipl, Shprh, Ca7,
Sox21, Anapc13, Irx5, Epg5, Fastkd1, Tmem97, Bin1, Surf2, Rgs8, Ccs, Pafah1b3, Mcf2l, Inka1, Ctdsp2, Cd164, Tnfrsf11b, Slit1, Trabd2b, Fndc3b, Gtse1, Gm37240, Rasl11a, Gpatch8, Tpx2, Zfp1006,
Lgalsl, Polm, Otud7a, Bhlhe41, Sde2, 1110004F10Rik, Rasgrf1, Ppp2r5d, Cse1l, Gypc, Rab11fip5, Slc1a2, Neurod1, Zfp367, Amz2, Hspa14, Acat2, Srgap3, Rps15, Sfrp4, Dscaml1, Itga10, Hsd3b7, Ramac, Dagla,
Mesd, Rpap3, Rangrf, Inpp1, Uggt2, Armc9, Gemin7, Rab13, Slc66a1, Nup85, Ensa, Ift46, Cstad, Zfp768, Cct6b, Nip7, Alg11, Mknk1, Fbxw5, Rps14, Mycl, Nfix, Slc37a3, Ap1m1, Mettl26,
Dnai1, Zbtb48, Lonrf2, Gm20517, Txn1, Nek11, Epha3, Dnajc10, N4bp3, Chrdl1, Phf7, Jdp2, Bard1, Synrg, Rps7, Fancc, Scamp3, Capzb, Cmbl, Pias2, Arrb1, Stat3, Wnt2b, Cmya5, Homez,
Dsel, Gpr165, Suds3, Lrsam1, Orai1, Mpp4, Akip1, Tasor, Lrfn2, Dhrs9, Pdp2, Eif2b2, Zfp524, Ankrd13c, Bcas1, Rimklb, Rdh5, Cstf1, Fign, Sec22a, Abcf3, Dhx15, Scn3b, P2ry1, Gpr160,
Samd4, Dapk1, Sgk3, Epb41l5, Fundc2, Atoh7, Adgra1, Uqcc2, Rara, Acvr1, Rasl2-9, Setdb2, Septin3, Hnrnpd, Ndufa12, Wdr91, Slc6a6, Zfp975, Arfip1, Dhx8, Gnal, Tet1, Jakmip1, Epha1, Clta,
Mccc1, Cdkl3, Trib3, Cav1, Nucb1, Snn, Nsmf, Snx19, Dcdc2a, Drc11, Pgp, Noazfp, Ndufs6, D3Ertd751e, Arid3a, Smim33, Slc16a1, Xrcc4, Atp5po, Rplp2, Dysf, Tpd52, Ppp1r14a, Mknk2, Sbf1,
Tsen34, Prpsap1, Ralgps1, Lpin1, Mrpl34, 4930524J08Rik, Kif6, Polr3h, Plekha3, Tmx2, Ube2e2, Vdac3, Zfp455, Ccpg1, Prdx2, Dhx35, Sik2, Ndufa10, Slc35a1, Gata3un, Isoc2b, Gtf3c5, Fbxw9, Brca2, Akr1b1,
Fancm, Hnrnph3, P2rx4, Zkscan6, Gmpr2, Mrpl16, Actb, Aak1, Rpl31, Vgf, Wdpcp, Tmem275, Zfp287, Zfp971, Sdhc, Cenpi, Gpr85, Ccnjl, Tmcc3, Kbtbd7, Cops7a, Eif2ak2, Gm42878, Kifc5b, Xrn1,
Nfkbiz, Fam3c, B4galt7, Nop56, Ksr2, Rnps1, Batf3, Trim16, Tgds, Trdmt1, Tom1l1, A930002H24Rik, Npr2, Prkag2, Dpp6, Gucy1a2, Rbms3, Hmg20a, Zfp740, Slc60a2a, Ccdc126, Dnajc22, Pts, Slc52a3, Hp1bp3,
Slc41a2, Slc1a6, Cabp1, Ghitm, Panx1, Dcun1d4, Nob1, Snx3, Tmem183a, Zfp667, Tut7, Cdk16, Ncstn, Rps13, Zfp438, Pik3r2, Zfp354b, Fgf18, Arhgef19, Tmem185a, Rap2a, Bfar, Wdr4, Elp3, Kifbp,
Cib1, Heca, Zap70, Ido2, Pask, Tspan13, Copb2, Ddx56, Pde1b, Szrd1, Osbpl5, Pipox, Spag6, Lrba, Gdf11, Nol11, Shroom3, Pgbd1, Topors, Cdc123, Hspb9, Rasef, Taf6l, Rab12, Btbd8,
Wdr35, Sec62, Aldoc, Syvn1, Nipsnap1, Cept1, Gcnt2, Swi5, Cycs, Tmem230, Nif3l1, Cdh10, Myo10, Col13a1, Rab1a, Eloc, Grm8, Xpo1, Sapcd2, Efhc1, Eftud2, Ctsd, Aif1l, Cyb5r4, Cul1,
Mettl13, Mmut, Snrnp48, Ncan, Slc10a4, Pea15a, Sh3bp2, Atg10, Dock10, Cbln2, Pop7, Lyrm9, Bcl9, Ufsp2, Smurf1, Fmn1, Nfkbid, Immt, Mtmr9, Rbm34, Tfdp1, Kcnc2, Kdm6a, Pgap2, Poli,
Kbtbd2, Trip4, Styx, Psmd3, Aldh5a1, Naa60, Polr2j, Pde4b, Mgmt, Pcdh1, Cc2d1a, Tyw5, Eef1a1, Csrp2, Sertm1, Gpatch11, Sdk2, Nup43, Irak2, Sptssa, Tstd2, Gins2, Dbt, Cdc37l1, Smpd2,
Bub1, Arhgef10l, Gnl3, Zfp879, Xpc, Yipf2, Gatm, Blvrb, Smad4, Hint3, Ncapg2, Ccdc62, Srebf2, Lmcd1, Slk, Ddx24, Slbp, Actl6a, Amfr, Gpat3, Arl8a, Lgmn, Mrpl47, Kcnj2, Pld3,
Ndufaf1, Rbm19, Natd1, Oxa1l, Ccnb2, Fndc1, Sgo1, Pgm2, Plxna4, Cmc1, Tcf7, Arl13b, Sema3d, Uros, Ccdc150, Pafah1b2, Hmces, Phf3, Zbtb3, Atr, Taco1, Mrps7, Itga1, P3h3, Cstb,
Zdhhc19, Trappc6b, Dpp8, Strbp, Dnajc25, Map4k2, Zbtb17, Tcn2, Eps8, Hlcs, Slc35b3, Rnf157, Mrpl44, Armc8, Med1, Hook3, Asic4, Slx4ip, Pimreg, Ndfip2, Tubb2a, Cage1, Adat1, Usp40, Traf2,
Traf3, B3galnt2, Aatf, Hdgfl2, Galk2, Hecw2, Nacc2, Flywch1, Pjvk, Fam163b, Adamts8, Slc4a2, Nwd2, Ankrd37, Exosc5, Ube2w, Dnaaf1, Ston1, Zrsr2, Tenm2, Usp29, Fam53b, Cenpv, Dcph1, Alg5,
Ddx21, Mtrf1l, Lyst, Osbpl6, Pdzd2, Stk38l, Zfp777, Zbtb11, Spmip7, Lsamp, Zbtb41, Tmem167, Dync2i1, Wtap, Dusp16, Prkce, Acp2, Ufl1, Tmsb10, Zfp326, Nsmaf, Ppt1, Gpr137c, Ubp1, Mbd4,
Cdon, Gja4, Naa20, Gemin2, Tmem268, Tmem229b, Efcab12, Tmem204, Cd83, Mrps5, Pex5, Thnsl1, Ralgapa2, Tln1, Rln1, Rab34, Slc30a9, Pim2, Fndc11, Dhps, Chtf8, Amot, Zbtb18, Akap11, Commd5,
Noc3l, Rdm1, Npc2, Cacnb3, Ipp, Dcp1a, Nrbp1, Trappc11, Alas1, Cct8, Afg3l1, Vrk1, Mlst8, Adra2b, Ddx51, Tcf7l2, Ptpdc1, Adsl, Polr2e, Eef2kmt, Stk25, Dgat1, Hax1, Tmem94, Snap23,
Ociad1, Fads6, Kpna3, Slc66a3, Lhfpl4, Rint1, Ubxn2b, Tmem223, Bcs1l, Atg9a, Dync2h1, Ap2b1, Gm21974, Rragc, Stk16, Camk2d, Zfp738, Nop14, Alox12b, Golga1, Cntnap4, Tatdn2, Clcn7, Ankhd1, S100a1,
Psmd4, Celf6, Cdc14a, Camkk2, 2810021J22Rik, Per2, Lyar, Fam13c, Mtfr1, Cdc42bpb, Brcc3, Xtbd1, Sema3f, Baz2a, Rnf7, St8sia4, Siglec15, Atp6v1f, Rnf141, Cyp51, Eif1ad, Wdr83, Sfrp2, Dph3, Rhbdd2,
Cdh1, Nras, 4933424G06Rik, Mdn1, Fam3a, Qdpr, Fuom, Tmem60, Slc35b4, Enpp5, Palb2, Coxfa4, Mllt6, Gls2, Bcat2, Crybb1, Ntaq1, Nr1h2, Prdm15, Glul, Gm37988, Phtf2, Mrpl20, Supt7l, Wdr90,
Snrpb2, Txndc5, Edem2, Prpf38b, Ranbp9, Ubl5, Isca2, Fhl3, E2f7, S1pr1, Cdpf1, Rsl24d1, Cyp4f13, Mfap1b, Shb, Zcchc10, Nsmce2, Ubap2l, Birc5, Ube2a, Calb1, Hs3st5, Rps6ka1, Dnaja2, Pdcd2,
Adgre5, Pcna, Pcyt2, Terf2, Pcnp, Zfp518a, Aldh4a1, Pgrmc2, Samd1, Ubqln1, Dalrd3, Ube2r2, Vapa, Zmym2, Tor1aip2, Hif1an, Ap3s1, Bbof1, A330017A19Rik, Psmd9, Hpgd, Ephb6, Bmpr1b, Cdk15, E2f3,
Cyp1b1, Mcm3ap, Mmp16, Hinfp, Bri3bp, Ptrh2, Cpped1, Zmat4, Sardh, Ahctf1, Hat1, Nme7, Zbtb20, Crocc, Hivep3, Mtmr2, Afap1l2, Psme1, Cinp, Gbp4, Stard5, Gli1, Ltbp2, Tsc1, Tufm,
Htr7, Elmo1, Cog8, Snrnp70, Tmbim6, Tent4b, Bahd1, Mtx1, Chd9, Use1, Hadhb, Fahd2a, E130116L18Rik, Actr2, Cntrl, Pank1, Prickle2, Zmynd11, Cks2, Chtf18, Gria3, Tor1aip1, Maged2, Dhx38, Etf1,
Inpp5k, Dohh, Fbxl6, Atpaf1, Atg12, Dnase2a, Crls1, Pecr, Aasdh, Zfp677, Chga, Zeb2, Slc9d1, Isca1, Tnfrsf22, Edc4, Parp11, Tnik, Krr1, Cpsf1, Ralgapb, Herpud1, Ric3, Pkd2, Cpeb4,
Zng1, Odad4, Nqo1, Camkmt, Bclaf3, Mlh3, Eprs1, Rala, Bag2, Chd2, Naxe, Gsap, Nsl1, Tubgcp3, Pms1, Cspg5, Ice1, Pbk, Tbrg4, Zwilch, Trap1, Rpl36, Ppp1r12b, Kcnn2, Sgsm3,
Ube2g2, Crat, Polr3g, Osbpl1a, Klf11, Dcaf11, Brd7, Pcmt1, Tor1b, Nrip1, Irak3, Fxr2, Agap1, Gstm1, Syt5, Stam2, Cyb561a3, Avpi1, Dus1l, Uxt, Sar1a, Wdr19, Gm3625, Gmds, Rnf26,
Mettl22, Zbtb10, Shc4, Arhgap12, Bcl3, Kcnk10, Snhg16, Trp53bp1, Mien1, Pus10, Iqgap1, Mrpl57, Thoc6, Elavl2, Zfp637, Kitl, Mier1, Fam151b, Fam111a, St8sia5, Axin2, Vkorc1, Gga3, Txnip, Crk,
Arhgap29, Bcl2l12, Rufy4, Wscd2, Taf1b, Fbxo30, Psmg2, Rad54l2, Myh14, Ltv1, Psmc3ip, B4gat1, Sppl3, Heyl, Cdnf, Aurka, Zfp65, Pfkfb1, Dnajc11, Anp32a, Clgn, Spef1l, Zfp184, Rexo4, Mtcl2,
Mrps15, Zfp207, Slc25a35, Ankrd27, Nup205, Uhmk1, Mavs, Col27a1, Mettl15, Stk11, Tpm1, Sephs2, Tmem167b, Tmem217, Adnp, Dap, Dbi, Arid4a, Nkain4, Sall3, Hexim1, Dctn3, Pih1d1, Prepl, Eif5b,
Lamtor2, Ptch2, A930033H14Rik, Zfp516, Cdin1, Rwdd3, Uqcc5, Zmynd19, Enc1, Map3k2, Pde7b, Ppargc1b, Rnf6, Srp68, Nova2, Prelid3a, Recql, Zfp64, Uck1, Lgi4, Ercc6, Ptbp2, Coq5, Bbs9, Tmem126b,
Rnf217, Kat14, Osbpl10, Cenatac, Chchd2l2, Lrrc40, Plaat1, Nup107, Fancd2, Psmb7, Phka1, Irs1, Prcd, Il17rb, Nmral1, Tm2d1, Ttc21a, Smim19, Tmem126a, Grik2, Hexb, Zmiz1, Lif, Ptdss2, Zfp652,
Abcb8, Zfp871, Larp4b, Coxfa4l3, Pold3, Cyp2u1, Snrpd2, Zdhhc12, Nabp1, Bcl10, Nfasc, Sdr42e1, Mphosph6, Kcnb1, Maea, Ptpa, Rhebl1, Eif2b1, Zmym3, Ftsj3, Aldoa, Acad9, Gopc, Ypel3, Ttll1,
Clec18a, Myl6b, Ccndbp1, Fgf21, Ppip5k2, Cep72, Vps41, Adk, Lgals3bp, Pds5a, Rita1, Ppat, Pros1, Mapre1, Lsm3, Dtwd2, Tmem39a, Ccdc134, Ganab, Slc48a1, Dynlt2b, Mcc, Kif13a, Arrdc4, Elovl6,
Septin2, Elmod3, Phykpl, Polr1e, Cmtr1, Vta1, Gm28047, Tent5b, Timm50, Sack1d, Iba57, Pcnx4, Maoa, Rbm4b, Lrrc46, Rbm25, Ccdc127, Mgat4a, Zfp938, Ptms, Dlgap5, Slc35a2, Ssh2, Nsun3, Troap,
Bmpr1a, Dpy30, Atp5mc3, Zfyve9, Dbr1, Zfyve26, Mib1, Snx2, Hirip3, Cbl, Dhx40, Pdhb, Usp42, Mapkbp1, Fuz, Zfp397, Sec22b, Nkapl, Mrps2, Dock4, Lap3, Rpp25l, Wtip, Sort1, Mrpl15,
Itpr3, Pex7, Myo18a, Cnksr3, Ppp1r8, Sf3b6, Apex1, Rad51, Chn2, Zc3h13, Cep162, Tshz3, Inpp4b, Zfp94, Nipal3, Rpap1, Rbm7, Frs3, Eef1akmt2, Pold2, Slc22a17, Acot8, Gins3, Xntrpc, Arfgef1,
Rab7, Kcnip1, Cdc27, Slc16a3, Gpam, Tmem205, Slco4c1, Epn2, Phip, Maf, Tbx15, Wdr7, Alg6, Lrrc49, Arhgap1, Gm27021, Agtpbp1, Ylpm1, Emc8, Matr3, 3110070M22Rik, Cln8, Zc3hc1, Rgp1, Tmem171,
Pgs1, Cfap77, Qtrt2, Hmox2, Atp8b3, Svip, Serinc3, Ccdc17, Naa50, Gga2, Ppil6, Cspg4b, Chmp5, Camk2n2, Cyb5b, Mlf1, Snap25, Wrn, Scube2, 1700064H15Rik, Zfp428, Cdkn2a, Mblac2, Rbm43, Nme3,
Arap1, Cry1, Txn2, Eeig2, Brk1, Nphp1, Tmem216, Efnb1, Trim2, Ccnl2, Timp1, H4c1, Wrap53, Tradd, Arnt, Gpr156, Aftph, Macf1, Spin4, Zc2hc1a, Bola3, Suco, Tsacc, Yars2, Pebp1,
Cd200, Gorasp2, Slc9a3, Arl1, Grk4, Zic1, Rpl18, Ilk, Map3k1, Arf1, Zfp1, Lrrc4c, Rfc1, Kat8, Xpo5, Zbtb6, Ttpa, Trim32, Cyp2r1, Zhx2, Abcg1, Atp5if1, Kcnj8, Psmd5, Ago2,
Usp4, Wipi1, Gramd4, Sdc4, Syngr1, Mef2b, Ikzf2, Qtrt1, Tmed2, Flrt3, Magi3, Ntn1, Ezh2, Ift122, Frmd4a, Mtmr1, Ccdc87, Chsy1, Tbc1d2, Rusc2, Rps6ka5, Nsun4, Calb2, Morn4, Deaf1,
Arpc3, Suv39h2, Ttyh1, Slc35b1, Sec61a1, Pinx1, Syt7, Mycbp2, Coq10b, Capns1, Slc25a17, Slc25a30, Mtus2, Ccdc92, Ino80c, Dmtf1, Cryba2, Cabin1, Atp5mk, Pcyox1l, Rps6ka2, Fam98a, Vcf1, Apmap, Dnajc24,
Por, Dbf4, Ddx17, Prkar2b, Tmem14c, Gm11175, Casc3, Ndrg4, Cldn11, Rex1bd, Tti1, Aff2, Eif4g1, Sdhd, Mef2d, Cox4i1, Eif4enif1, Chd3, Dag1, Slc50a1, Pet117, Epc1, Rmnd5b, Tceanc2, Snx8,
Mpzl3, Nup93, Rubcn, Phc3, Ehd4, Churc1, Cep170, Cldn12, Rnf121, Coro1c, Gorasp1, Ugdh, Far1, Dusp7, Psmd6, Elmod2, Trim67, Jpt2, Zfp24, Antkmt, Hnrnpk, Lama4, Nit1, Cnbp, Wdfy2,
Reps1, Lrrn4cl, Ca8, St8sia6, Tppp3, Tmem123, Bnip3l, Ephb3, Erg28, Ank2, Pycr2, Morc2a, Aldh16a1, Sesn3, Tbc1d32, Nrxn3, Sv2b, Degs1, Egr2, H3c2, Pus7l, Nr2f1, Rab40b, Zfp850, Zfp219,
Asxl1, Hpf1, Oscp1, Kif3a, Kif3b, Zfand3, Rps21, Plat, Ankef1, Lpcat1, Kansl3, Atg4b, Zmynd8, Alg1, Rgs9bp, Ankrd40, Alg3, Actn4, Ranbp6, Kremen1, Morc3, Met, Kank4, Rbm12, Denr,
Ppwd1, Ran, Lyplal1, Rab2b, Cep128, Alk, Cdca2, Kat6b, Pus3, Pttg1ip, Pggt1b, Ccdc3, Il1rap, Diras1, Ppm1g, Chrna7, Rad18, Fbxl8, Prpf38a, Trappc12, Nfs1, Pskh1, Zfp276, Rab24, Spcs2,
Foxred1, Zfand5, Snx13, Inava, Rmp64, Oard1, Slc41a1, Lrrc27, Rorc, Klhl25, Hspb6, Fbf1, Gpatch4, Qars1, Eif1, Fbxo47, Sidt2, Lmf1, Creld1, Dnajb5, Wfdc1, Slc39a11, Ppp2r2d, Abt1, Dzip1

Transcription factor: Fezf2 (Fez family zinc finger 2)
